Organism: Homo sapiens
Source: Enrichr library GWAS Catalog 2025
Set type: genes mapped to variants associated with a trait
Resource: https://www.ebi.ac.uk/gwas

Genes (13):
- SUCLA2 (succinate-CoA ligase ADP-forming subunit beta)
- ST8SIA2 (ST8 alpha-N-acetyl-neuraminide alpha-2,8-sialyltransferase 2)
- MORC1 (MORC family CW-type zinc finger 1)
- MEIS1 (Meis homeobox 1)
- GATA3 (GATA binding protein 3)
- ACOXL (acyl-CoA oxidase like)
- TRMT9B (tRNA methyltransferase 9B (putative))
- LCORL (ligand dependent nuclear receptor corepressor like)
- TNS3 (tensin 3)
- LONRF1 (LON peptidase N-terminal domain and ring finger 1)
- ZNF492 (zinc finger protein 492)
- PNMA8A (PNMA family member 8A)
- DPP6 (dipeptidyl peptidase like 6)

Gene list: COLORECTAL CANCER (DIET INTERACTION)
